Ca2+ activated K+ channels
Homo sapiens, miEAA, miRPathDB Reactome mature

microRNAs (1):
hsa-miR-6790-3p
